nonobese
Homo sapiens, Harmonizome dataset GeneRIF Biological Term Annotations

Set type: biological term
Association: gene-biological term associations from literature-supported statements describing functions of genes
Measurement: association by literature curation

Genes (71):
- HMOX1 (heme oxygenase 1)
- RBP4 (retinol binding protein 4)
- HNF1B (HNF1 homeobox B)
- TNFRSF1B (TNF receptor superfamily member 1B)
- ESR2 (estrogen receptor 2)
- GCK (glucokinase)
- SREBF1 (sterol regulatory element binding transcription factor 1)
- TCF7L2 (transcription factor 7 like 2)
- SDHA (succinate dehydrogenase complex flavoprotein subunit A)
- SOD2 (superoxide dismutase 2)
- NPPB (natriuretic peptide B)
- CD1D (CD1d molecule)
- HNF4A (hepatocyte nuclear factor 4 alpha)
- JAM3 (junctional adhesion molecule 3)
- CDKAL1 (CDKAL1 threonylcarbamoyladenosine tRNA methylthiotransferase)
- MFN2 (mitofusin 2)
- CRP (C-reactive protein)
- UCP2 (uncoupling protein 2)
- ADIPOR1 (adiponectin receptor 1)
- APOL1 (apolipoprotein L1)
- APOB (apolipoprotein B)
- HNF1A (HNF1 homeobox A)
- HAMP (hepcidin antimicrobial peptide)
- LEP (leptin)
- FSHR (follicle stimulating hormone receptor)
- PPARG (peroxisome proliferator activated receptor gamma)
- GH1 (growth hormone 1)
- LIPE (lipase E, hormone sensitive type)
- RETN (resistin)
- RARRES2 (retinoic acid receptor responder 2)
- IL6 (interleukin 6)
- APOE (apolipoprotein E)
- APOA1 (apolipoprotein A1)
- ADRB2 (adrenoceptor beta 2)
- ITLN1 (intelectin 1)
- IGF1 (insulin like growth factor 1)
- ADA (adenosine deaminase)
- AKT2 (AKT serine/threonine kinase 2)
- SERPINE1 (serpin family E member 1)
- KIR3DL1 (killer cell immunoglobulin like receptor, three Ig domains and long cytoplasmic tail 1)
- SELE (selectin E)
- APLN (apelin)
- PBX1 (PBX homeobox 1)
- SHBG (sex hormone binding globulin)
- TNF (tumor necrosis factor)
- ADIPOR2 (adiponectin receptor 2)
- NOS3 (nitric oxide synthase 3)
- FNDC5 (fibronectin type III domain containing 5)
- NOS1 (nitric oxide synthase 1)
- FTO (FTO alpha-ketoglutarate dependent dioxygenase)
- PEMT (phosphatidylethanolamine N-methyltransferase)
- INHBB (inhibin subunit beta B)
- ESR1 (estrogen receptor 1)
- NAMPT (nicotinamide phosphoribosyltransferase)
- MIR21 (microRNA 21)
- TNNT2 (troponin T2, cardiac type)
- INSL3 (insulin like 3)
- CCL2 (C-C motif chemokine ligand 2)
- DPP4 (dipeptidyl peptidase 4)
- FST (follistatin)
- AGER (advanced glycosylation end-product specific receptor)
- ADIPOQ (adiponectin, C1Q and collagen domain containing)
- NPC1L1 (NPC1 like intracellular cholesterol transporter 1)
- BDNF (brain derived neurotrophic factor)
- FADS1 (fatty acid desaturase 1)
- AMH (anti-Mullerian hormone)
- ACAT2 (acetyl-CoA acetyltransferase 2)
- PYY (peptide YY)
- ADRB3 (adrenoceptor beta 3)
- AVPR1A (arginine vasopressin receptor 1A)
- GHRL (ghrelin and obestatin prepropeptide)
